microRNA set: RP11-282O18.6
Species: Homo sapiens
Database: miEAA, NPInter mature

microRNAs (11):
- hsa-miR-92a-1-5p
- hsa-miR-18a-3p
- hsa-miR-363-5p
- hsa-miR-20b-3p
- hsa-miR-367-3p
- hsa-miR-106a-3p
- hsa-miR-93-3p
- hsa-miR-25-3p
- hsa-miR-106b-3p
- hsa-miR-18b-5p
- hsa-miR-92b-3p
